Organism: Candida parapsilosis CDC317
Source: Gene Ontology annotations
Aspect: biological process
Evidence codes: IEA electronic annotation

Genes annotated directly (1):
- CPAR2_107540 (uncharacterized protein): acts upstream of or within, IEA

GO term: site-specific DNA replication termination at RTS1 barrier
A DNA replication termination process that takes place at the RTS1 termination site in the mating type locus, in a specific direction required for subsequent imprinting and mating-type switching.
Identifier: GO:0071171
Parent terms: is a site-specific DNA replication termination; part of mating-type locus imprinting
